# nervous system physiology variant

Organism: Caenorhabditis elegans
Source: WormEnrichr library Phenotype AutoRIF
Set type: genes linked to the term through PubMed papers that mention both

Genes (16):
aex-3, C56E6.2, exc-7, fox-1, glr-1, hrg-11.3, kvs-1, mec-10, mec-12, mec-4, mec-7, mec-8, nmr-1, sol-1, sol-2, unc-33
